Organism: Homo sapiens
Source: miEAA, NPInter precursor

microRNAs (3):
- hsa-mir-448
- hsa-mir-148b
- hsa-mir-148a

microRNA set: FOCAD
